# oxazepam

Organism: Homo sapiens
Source: DSigDB
Evidence: text mining of abstracts

Genes named with it (1):
- GYPE (glycophorin E (MNS blood group)): PMID 21098645, 23230132, 23230132, 20111869, 20036738
